# megalocornea

Organism: Homo sapiens
Source: Alliance of Genome Resources disease annotations
Evidence codes: IAGP association of genotype and phenotype

A corneal disease that is characterized by a bilaterally enlarged corneal diameter without an increase in intraocular pressure and that has material basis in mutation in the CHRDL1 gene.

Associated genes (2):
- LTBP2 (latent transforming growth factor beta binding protein 2): implicated, IAGP PMID:22025892; IAGP
- CHRDL1 (chordin like 1): implicated, IAGP

Identifier: DOID:0060305
Synonyms: anterior megalophthalmos; congenital anterior megalophthalmia; MGC1; MGCN
Parent terms: is a X-linked recessive disease; is a corneal disease; is a Hereditary Eye Diseases
